Vascular endothelial cells, Thymus
Homo sapiens, ScType database

Tissue: Thymus

Expressed markers (15):
- AC011526.1
- ADAMTS9 (ADAM metallopeptidase with thrombospondin type 1 motif 9)
- ADGRF5 (adhesion G protein-coupled receptor F5)
- ANO2 (anoctamin 2)
- AOC3 (amine oxidase copper containing 3)
- CTD-3179P9.1
- DIPK2B (divergent protein kinase domain 2B)
- LINC00472 (long independently transcribed non-coding RNA 472)
- MEOX2 (mesenchyme homeobox 2)
- MET (MET proto-oncogene, receptor tyrosine kinase)
- NOVA2 (NOVA alternative splicing regulator 2)
- NRN1 (neuritin 1)
- PODXL (podocalyxin like)
- PROX1 (prospero homeobox 1)
- PTPRB (protein tyrosine phosphatase receptor type B)
